H5N1 Influenza
Homo sapiens, Harmonizome dataset DisGeNET Gene-Disease Associations

Link: https://www.disgenet.org/browser/0/1/0/C2748361
Set type: disease
Association: gene-disease associations curated from genetic association studies
Measurement: genetic association by data aggregation from genome-wide association and other genetic association studies

Genes (29):
CEACAM1 CPSF4 H1-2 HAX1 IFI35 IFNA1 IFNA13 IFNG IL10 IL17A IL18 IVNS1ABP KRT31 LGALS3 MAP3K7 MX1 NOLC1 PLAAT4 PTPN11 RIGI ROBO3 SOD1 SPINT1 ST14 TH
TICAM1 TLR4 TNF TRIM69
